Al Kaissi syndrome
Homo sapiens, GenCC gene-disease validity submissions

Identifier: MONDO:0044324

Genes (1):
- CDK10 (cyclin dependent kinase 10): strong (autosomal recessive, Labcorp Genetics (formerly Invitae)) PMID:26539891 PMID:28886341; limited (autosomal recessive, G2P) PMID:28886341 PMID:29130579; supportive (autosomal recessive, Orphanet) PMID:28886341
